Organism: Rattus norvegicus
Source: Rat Genome Database disease ontology annotations
Evidence codes: ISO sequence orthology

Genes annotated directly (1):
- Nedd4l (NEDD4 like E3 ubiquitin protein ligase): ISO from OMIM; ISO from ClinVar PMID:25741868

Disease: periventricular nodular heterotopia 7
A periventricular nodular heterotopia characterized by abnormal neuronal migration during brain development resulting in delayed psychomotor development and intellectual disability; some patients develop seizures that has material basis in heterozygous mutation in the NEDD4L gene on chromosome 18q21.
Identifier: DOID:0061270
Synonyms: NEDD4L-RELATED CONDITION; periventricular nodular heterotopia with syndactyly, cleft palate and developmental delay; PVNH7
Parent terms: is a periventricular nodular heterotopia; is a autosomal dominant disease; is a syndactyly; is a cleft palate; is a Developmental Disabilities
